Organism: Homo sapiens
Source: Harmonizome dataset Sanger Dependency Map Cancer Cell Line Proteomics
Set type: cell line
Association: gene-cell line associations by differential expression of genes across cell lines
Measurement: protein expression by mass spectrometry

Higher abundance (99):
- ALAD (aminolevulinate dehydratase)
- APOOL (apolipoprotein O like)
- ARMCX4 (armadillo repeat containing X-linked 4)
- ATP6V1E1 (ATPase H+ transporting V1 subunit E1)
- BAD (BCL2 associated agonist of cell death)
- BCL2L1 (BCL2 like 1)
- BHMT (betaine--homocysteine S-methyltransferase)
- CAST (calpastatin)
- CCDC117 (coiled-coil domain containing 117)
- CD276 (CD276 molecule)
- CD99 (CD99 molecule (Xg blood group))
- CD99L2 (CD99 molecule like 2)
- CEND1 (cell cycle exit and neuronal differentiation 1)
- CHCHD3 (coiled-coil-helix-coiled-coil-helix domain containing 3)
- CHP1 (calcineurin like EF-hand protein 1)
- CHST14 (carbohydrate sulfotransferase 14)
- CLSTN1 (calsyntenin 1)
- CNN2 (calponin 2)
- COX19 (cytochrome c oxidase assembly factor COX19)
- CPA4 (carboxypeptidase A4)
- CSRP2 (cysteine and glycine rich protein 2)
- CTSZ (cathepsin Z)
- CUL4B (cullin 4B)
- CYCS (cytochrome c, somatic)
- DCBLD2 (discoidin, CUB and LCCL domain containing 2)
- DCTN5 (dynactin subunit 5)
- DIABLO (diablo IAP-binding mitochondrial protein)
- DLD (dihydrolipoamide dehydrogenase)
- DNAH6 (dynein axonemal heavy chain 6)
- DYNC2H1 (dynein cytoplasmic 2 heavy chain 1)
- ECE1 (endothelin converting enzyme 1)
- EEA1 (early endosome antigen 1)
- EFNB2 (ephrin B2)
- EMD (emerin)
- EXOC1 (exocyst complex component 1)
- FNDC3A (fibronectin type III domain containing 3A)
- GNS (glucosamine (N-acetyl)-6-sulfatase)
- GOPC (golgi associated PDZ and coiled-coil motif containing)
- GPALPP1 (GPALPP motifs containing 1)
- GYS1 (glycogen synthase 1)
- HRAS (HRas proto-oncogene, GTPase)
- HSPA13 (heat shock protein family A (Hsp70) member 13)
- IDH3A (isocitrate dehydrogenase (NAD(+)) 3 catalytic subunit alpha)
- IDH3B (isocitrate dehydrogenase (NAD(+)) 3 non-catalytic subunit beta)
- IDH3G (isocitrate dehydrogenase (NAD(+)) 3 non-catalytic subunit gamma)
- ISOC2 (isochorismatase domain containing 2)
- ITM2B (integral membrane protein 2B)
- KCNIP3 (potassium voltage-gated channel interacting protein 3)
- KGD4 (alpha-ketoglutarate dehydrogenase subunit 4)
- KIF23 (kinesin family member 23)
- LAMTOR2 (late endosomal/lysosomal adaptor, MAPK and MTOR activator 2)
- LAMTOR5 (late endosomal/lysosomal adaptor, MAPK and MTOR activator 5)
- LRRC8E (leucine rich repeat containing 8 VRAC subunit E)
- LRRFIP2 (LRR binding FLII interacting protein 2)
- MACF1 (microtubule actin crosslinking factor 1)
- MAEA (macrophage erythroblast attacher, E3 ubiquitin ligase)
- MARK3 (microtubule affinity regulating kinase 3)
- MINPP1 (multiple inositol-polyphosphate phosphatase 1)
- MMRN1 (multimerin 1)
- MYH11 (myosin heavy chain 11)
- MYL6 (myosin light chain 6)
- NDC1 (NDC1 transmembrane nucleoporin)
- NF2 (NF2, moesin-ezrin-radixin like (MERLIN) tumor suppressor)
- NPHS1 (NPHS1 adhesion molecule, nephrin)
- NRP2 (neuropilin 2)
- OCIAD2 (OCIA domain containing 2)
- PDLIM4 (PDZ and LIM domain 4)
- PER3 (period circadian regulator 3)
- PET117 (PET117 cytochrome c oxidase chaperone)
- PEX14 (peroxisomal biogenesis factor 14)
- PHRF1 (PHD and ring finger domains 1)
- PLXND1 (plexin D1)
- POP4 (POP4 ribonuclease P/MRP subunit)
- PPIC (peptidylprolyl isomerase C)
- PPWD1 (peptidylprolyl isomerase domain and WD repeat containing 1)
- PRTFDC1 (phosphoribosyl transferase domain containing 1)
- PYGB (glycogen phosphorylase B)
- RAF1 (Raf-1 proto-oncogene, serine/threonine kinase)
- RNF185 (ring finger protein 185)
- RRAGC (Ras related GTP binding C)
- SACK1F (scaffolding CK1 anchoring protein F)
- SERPINB1 (serpin family B member 1)
- SLC7A1 (solute carrier family 7 member 1)
- SNX27 (sorting nexin 27)
- SPESP1 (sperm equatorial segment protein 1)
- SUCLA2 (succinate-CoA ligase ADP-forming subunit beta)
- SYAP1 (synapse associated protein 1)
- TCIRG1 (T cell immune regulator 1, ATPase H+ transporting V0 subunit a3)
- TMEM70 (transmembrane protein 70)
- TNFRSF10B (TNF receptor superfamily member 10b)
- TOLLIP (toll interacting protein)
- TOM1L2 (target of myb1 like 2 membrane trafficking protein)
- UACA (uveal autoantigen with coiled-coil domains and ankyrin repeats)
- VPS37C (VPS37C subunit of ESCRT-I)
- WDR33 (WD repeat domain 33)
- WDR75 (WD repeat domain 75)
- WRAP73 (WD repeat containing, antisense to TP73)
- XRCC4 (X-ray repair cross complementing 4)
- ZC3HC1 (zinc finger C3HC-type containing 1)

Lower abundance (99):
ABI3 ACOX2 ACTR1B AMOTL2 BRCC3 BRD8 CASP3 CBLL1 CCDC12 CDK17 CDK5R2 CEP44 CNTRL COA1 DAXX DBR1 DDX28 DNPEP DPP3 DTX4 EED EXOSC3 FAM107B FARS2 FHL3
GCLC GGA1 GLUL GLYR1 GTF3C1 GTPBP10 HAND2 HOXB1 LAMC2 LOC100422168 LOC105376613 LRRC57 MBD3 METAP2 METTL16 MOCS1 MRPS10 MTHFS MTIF3 NCK1 NFXL1 NLE1 NSMCE4A NUDT3 NUFIP1
NUP160 NUS1 PARD3B PCDHB4 PGP PHLDA1 PKMYT1 PLEKHO2 POLR2D PPCS PRIM2 PRKDC PRPF38A PRPF40A PSMG2 PTRHD1 RAB3GAP1 RBM15 RBM19 REEP6 RFC3 RFC5 ROMO1 RPP25 RTN4IP1
SETX SF3B1 SIN3A SLC29A1 SMARCA5 SMC5 SMYD3 SORBS3 SRPK1 SUPT6H TAB2 TAF5 THOC5 TIMM23 TMEM209 TMEM223 TYK2 UBR5 USP47 UTP15 VMA21 ZMAT2 ZNF557 ZNF768

Set: DBTRG-05MG
cell line derived from Glioblastoma Tumour (Cell Model Passports, SIDM00867)
Link: https://cellmodelpassports.sanger.ac.uk/passports/SIDM00867
